Gene list: hsa-miR-4423-3p
Species: Homo sapiens
Database: Enrichr library TargetScan microRNA 2017
Set type: predicted targets of a microRNA
Resource: http://www.targetscan.org/

Genes (1898):
RTL9, MAPK1IP1L, ABCA7, OTUD4, ABLIM1, KAT2B, ST3GAL1, RDH8, FBXL17, PIK3C2A, PBRM1, MATCAP2, TMEM127, ZNF780A, CCR3, RELA, AKAP9, ZNF106, SYT9, GOSR2, FAM117B, RRP1B, SERINC5, ETS1, GPR155,
IRAG1, LINC03040, SYT13, PRSS33, KIR3DL2, MTERF1, RBM33, KATNAL1, CCNK, MRPS16, TBX5, GPRASP3, PF4V1, SPATA6, BMPR1A, ATPAF1, ARHGAP5, APOOL, NFATC3, HEMK2, SCN9A, SSH2, SFRP4, STRN3, ARPC4-TTLL3,
VPS36, SLC4A8, RBM8A, LITAF, FRYL, WDR90, CDH5, DICER1, CYP27C1, SLC41A1, OLFML2A, TACC1, ZNF331, C3orf18, ZNF45, ALX4, RPS6KA6, PDGFC, SLC35E4, CEP57L1, CFAP57, KCNQ3, ICMT, UBL3, OXSR1,
PDE5A, CAB39L, TGFBR3, RNF121, ASCC1, NOL6, PCGF6, PHB1, KIF21A, PKIB, MOAP1, AIDA, CA5B, HIPK1, GDPD4, CLDND1, CNTNAP2, GOLGA8B, NFATC2IP, ZDHHC20, GLIS3, SAMD12, APBB1IP, FOXN3, CRIPTO,
LMAN1, ZNF445, KRTAP4-12, G2E3, GMFB, STMN2, GSTCD, SBNO1, GALNT1, SSR1, TPM3, PEAK1, IRF2BPL, OR51E1, EIF4EBP2, KCNJ6, ZNF501, PKNOX2, GMEB2, GFRA1, RASSF2, DNAJC3, CHRNA4, PLD1, LRRC1,
KPNA4, SPICE1, EDNRB, ZNF776, GSG1L, FMNL2, OSBP2, OR2B2, ZNF200, RNF144B, EVI2A, ABCE1, TVP23C, NFYB, SRC, LRRC55, GPM6B, VPS13D, CALCOCO2, RABEP1, XIAP, VBP1, LIFR, C1QL2, CD84,
PEG10, CYCSP5, ZBTB8A, SERBP1, SIKE1, ARID2, TNFSF15, DGKB, DCP2, ANKRD1, NMT1, ZSCAN30, TENT4A, EED, TMEM18, ZNF10, TRIM14, SLC5A12, CHD2, PLIN1, MLEC, CDC14A, SOS1, IVNS1ABP, SEC11A,
CIMAP3, AP2B1, CAPN7, EDA, PPP1R2, TPD52L3, PTTG1IP, MARCKSL1, AFF3, SMCO1, FBXW11, LRP6, MAGEB6, CAVIN2, CAPRIN1, SLC1A2, COMMD3-BMI1, MAP4K4, SLMAP, SYNGR1, FZD3, RAB23, ENY2, LRRTM2, RBM19,
CNR2, EPM2AIP1, ADGRG4, TSHZ3, ZNF280D, LTBP2, MSRB3, ZC4H2, PCDHB12, AGO1, ACVR2B, BAG1, CCDC71L, TERF2, TBC1D30, SMYD1, TMLHE, RASL11B, NUDCD3, LDHAL6B, HGF, AFAP1, ASB4, BTBD6, FAM169A,
ELK4, TENT5C, CNGA2, G6PC1, MARCKS, DENND5B, MATN1, EDDM3A, ST8SIA3, ABCD2, CREBZF, COL19A1, SNRNP48, GDF11, BLOC1S2, CYB5D1, HSD17B10, BHLHE40, ALDH1L2, KLLN, TOX4, ELMOD1, TCF21, MED17, ADIPOQ,
C9orf72, VASH1, NIPSNAP2, ZSCAN29, HMGCR, STMP1, SCN2A, AQP3, E2F8, ITPRID2, MLX, B3GNT6, AHCYL2, SLC35D1, INKA2, SYTL5, SMPX, KCNMA1, C19orf12, FTL, FBXO9, ZRANB3, ATP6V1E1, PLRG1, MR1,
PDE4B, SLC7A14, CCDC9B, DRC4, TCF12, SAT2, PLCXD3, VASN, HYAL3, ZNF785, FCHO2, ANGPTL2, SMU1, CYP4F3, DNMT3A, GPR3, SLC30A3, EPHA5, TK2, PLEC, AK1, CHD6, ASB11, KCMF1, IRX6,
ATG13, RAB3B, VPS41, SHCBP1, STK4, PAFAH1B2, KIAA1671, PTGDR2, CERT1, GNA13, EPB41L5, TMTC1, ABHD13, UCP3, ENSA, ITGA2B, ANKRD45, KCNIP4, EMP2, KIF1B, ZNF527, SUMO1, NKD1, EIF2B1, L3MBTL3,
GABRE, LRP2BP, UGT3A1, CABLES1, NFAM1, C19orf47, SRD5A3, LUZP1, MPPE1, PHLDA1, PRPF38B, S1PR3, GLCCI1, TIRAP, FAM163A, KDM4B, GGACT, CDH9, ACADSB, MFAP5, TRAF6, RHOH, AATF, AP4S1, PAX5,
ANKS1B, PHKA1, IFI16, LMNB2, LAPTM4B, LYPD6, CBFB, IGSF1, SETD1B, IRF4, ROBO2, RBBP4, EHHADH, XPNPEP2, RCCD1, PRR11, GDA, POGK, LCE1F, CEACAM6, ANKRD33B, WDR35, ANKRD53, GSTM3, GPCPD1,
MBNL2, POTEM, SAMD8, MAP2K1, PTS, TTLL2, PTPN21, CACNG7, VANGL2, AMER1, ZSCAN2, TMCC1, LINC02693, MYSM1, TCF3, SETBP1, C20orf203, GOLM1, PI15, PMEPA1, ELF4, LIN9, CST9, FBXW10B, SNX13,
KCTD7, SNAP29, HUNK, BICRA, PIK3C2G, BTF3L4, H6PD, FNDC3B, SARNP, PDLIM4, NAPEPLD, KIAA0930, CAMKV, NOX4, LRIT3, IL1RAP, DGAT1, JADE1, MRE11, SLC45A3, ALG1, CCNDBP1, MEX3C, ENTREP3, COL5A2,
FERMT2, DTX4, TTC8, LILRB3, BCL7A, ARHGEF10, ADRA2A, CANT1, ZHX3, PREPL, KLF9, YOD1, EPHA4, PTPMT1, SQSTM1, CERS6, DUSP19, TRAPPC1, LDHAL6A, KIFAP3, BCL2L15, TLR6, SGCD, ABCD3, SLC44A2,
JAZF1, RXRA, HACE1, CLDN8, HECA, IGF1R, SRCIN1, ABRA, UBXN2B, ZCCHC14, PTCH1, DOK6, MON2, CD300E, MEGF9, ZNF586, ZNF33A, COTL1, WWC1, AXDND1, GPR180, SLC24A2, CCDC141, WDR91, MACF1,
ASB7, PSMB11, FCHSD2, GYS2, TRPM7, FUT9, SPON1, RAP1A, TMED5, CLEC4E, PIRT, KHNYN, NAA38, GEMIN8, DYNC1LI1, ZNF142, GK5, SIGLEC1, MSANTD4, ZBTB44, LSAMP, TEX14, NMNAT3, WBP2NL, GID4,
RFFL, THEM6, DLG2, NMT2, RBMS2, SIRPB1, PTDSS1, ZNF488, TAF9B, SPRR2G, ADAMTS5, SLC16A7, SUSD5, ACSL4, SH3BGRL2, CLASP1, TMTC3, KLHL8, POU2F2, SYT6, LNPK, ZBED3, ANKRD29, AGTR2, NSD2,
ADAMTSL5, ZCWPW2, ANKRD44, EGFL6, ZZEF1, DDX50, SYNJ2BP, NFE2L1, TRIM13, MME, TMEM106B, DNA2, MFSD8, TMOD2, PPP2R2A, SLC2A12, WDR7, BCLAF3, PDE4D, HYOU1, VPS72, MDFIC, SLC18A1, KRTAP24-1, LRRC2,
MAPK9, DZIP1L, GFPT1, MRGPRX2, MOSMO, ZNF365, TMEM167A, MPZL1, PYCR3, IL22RA2, CPT2, MACC1, DMAC1, ANXA2, ARHGEF37, KLF5, LANCL3, VIL1, ILRUN, NR4A2, ADCY6, ARRDC3, PTPDC1, DBNDD1, PPP1R12B,
MICOS10, POLR3G, KLF13, ENTPD5, NOL12, WIPF3, ZSCAN22, SKP1, RAB3C, CCNY, PLSCR4, RAP2A, VSTM4, TAC4, SEPTIN11, SSTR1, HS3ST5, RSAD2, MED12L, DACT1, TRIM15, FIBCD1, PM20D2, ACVR1C, DCTN5,
DNAJC18, NYAP1, APBB2, SMARCC2, ZNF418, MGA, LIPG, PDSS1, LPP, TAF7L, ZDBF2, YWHAB, WDR82, TINF2, NOS1AP, CTDSP2, UBE2D1, ARHGAP15, IFIT3, NPAT, GLIPR1, SMG1, MGRN1, ZMIZ2, SIX1,
CCNG2, C10orf55, CLN8, PINK1, GPRC5C, MYEOV, SPRY1, NIBAN1, GABRG2, DTL, VAMP3, PALM2AKAP2, TRAK1, MYBL1, BTG3, FUT4, GRID2IP, HSPB7, ANKRD12, PLA2G12A, COL4A4, FGF7, ACSL6, YTHDF3, BEAN1,
APP, CENPQ, STRN, LEKR1, LRRC58, KLRG1, ARHGEF12, TAB2, VSX2, STAT5B, HDAC8, MYO1B, PSEN1, SOCS5, SIM2, SLAIN1, PTGER3, TMEM135, B4GALT5, GPRIN1, CBL, MACROD2, MYCBP, ITPRIPL2, SLC25A53,
ELL, FRMPD4, RTL5, MBD1, GAPVD1, GJA1, CPLX3, PAQR8, IPO7, CPD, PTBP1, TMEM117, HMBS, CYB561D1, G6PC2, ADCY1, TRAM2, ANKIB1, PDYN, NAT9, TRMT61A, SNTB1, VKORC1, EFR3B, ZNF471,
RBM47, PTGS1, GORASP1, LEPROT, RC3H2, FAM8A1, ABAT, POLR2D, DCAF10, PCDH15, MRPL19, ARHGAP11A, RTL4, ERBB4, SDK2, CD2AP, FXN, PODXL, PRAMEF14, SH3TC2, PPFIBP1, PCSK6, ZHX1, PPARGC1B, KLK10,
CYP4V2, SECISBP2L, ETV6, INSR, CFAP418, ATG2B, KIF24, FAM111A, WDR47, TCTA, SLITRK4, KPNA1, PAG1, PSMF1, JADE3, TXLNA, AGFG1, KMT5B, NANOS1, SMPD3, GPR107, KLHL42, STARD4, TMEM87B, NLN,
TFCP2L1, DIAPH1, PCLAF, TCF7, ZBTB10, CBX1, GNG4, HPSE2, DCDC2, ALPK3, STXBP4, SLC37A2, VPS13C, BEST3, DVL3, PDZRN3, MESP1, CEP135, EML1, FNBP1L, SPOPL, GNPDA2, CWC27, ZNF436, SGSM1,
RPL36A, CCDC144A, RAB8B, ZNF24, SPRED1, CHIC1, HELZ, ZC3H15, SHISA9, FLVCR1, TLL2, ALG13, TVP23B, NRK, GRSF1, ZBTB34, TCP10L, SGK3, YWHAZ, TMEM120B, RAB11FIP3, MUC20, DLAT, CHDH, DOP1A,
GOLGA5, TDRD6, ACOT13, DCAF16, TWSG1, CYYR1, SP7, FOSB, NKAPD1, WWC3, CCNT2, EAF1, C11orf68, SLC22A13, HIPK2, PTPRT, OPHN1, TNFSF4, EDIL3, MED13L, FUT5, FRS2, GPATCH4, GLG1, HCN1,
RASGRF1, NMNAT1, TNRC6B, CTSO, GABRA1, PLEKHA5, ASB1, NUFIP1, SERPINB8, IBTK, MEP1A, GDF9, ABHD4, XPR1, DFFA, DNAAF5, COX19, RNF169, NEB, HERC3, PLAUR, PRKN, AMOT, ZNF76, NDUFB4,
CTDSPL, PIK3CD, GAB2, TP53INP1, NNT, RAB31, MRPL49, UBTD2, CCDC34, FAM221B, USP46, SHISAL1, SLC23A1, PGR, MGME1, FAXC, CLIP2, MTUS2, PICALM, PRF1, ALCAM, DUSP4, IRGQ, HYCC1, TMEM106C,
SSX2IP, ZNF583, SNX10, BOK, E2F3, TF, UNC119, GOLGB1, LINC03042, CDK19, LTO1, TMED2, TM4SF18, CCNG1, LEMD1, AHRR, ZC2HC1A, GOPC, DNMT3B, UBXN10, FAM169BP, FERMT1, STARD13, SV2B, HADHB,
CFAP53, RRP15, CPNE5, TMEM263, ZEB1, ACVRL1, EEIG2, STK17A, SUV39H1, PEX2, CEP112, CNNM4, SEC61A1, HPCAL4, DNAH14, NME9, ARHGAP24, VPS53, CCR6, STAC, S100A7A, VAMP4, HYAL1, SLC12A8, YAF2,
FGF1, ZNF304, EIF2AK3, SOCS4, BIVM, MARCHF1, RIPK4, HAUS6, RASA1, PTPN1, ZZZ3, ZNF264, ZBTB41, QSER1, TMEM236, RAB26, CDON, TENM4, PELI2, PRKCB, RUNX1T1, PURA, IDS, GET4, TTLL3,
ADAMTS15, PRR16, CDC42SE1, SH3PXD2B, GPAM, CDH3, POMT2, SPOCK1, PARM1, THY1, RNF4, SUB1, IPO9, ADAM22, ZNF655, APCS, MINAR1, FBXW2, MACIR, SSTR3, SMAD2, EXOC5, PLEKHM3, NCAPH, EZH1,
PDPR, ABLIM2, NR1H4, PSMD1, GRIN2A, ZNF112, APBB3, FGA, DDC, GPR34, TGFB2, KRTAP5-8, SOX10, COLGALT1, PPIL1, C5orf24, CADM2, TAF1C, SYNJ2BP-COX16, RIMKLA, CASP7, ZYG11B, TMEM63C, ZNF300, ARAP2,
AGPAT3, DUSP9, SENP2, CNOT6, TMEM33, INPP4A, KCTD5, DNAJB12, COX15, UBE2F, AKAP12, SYN2, TMEM106A, TMEM245, NDFIP2, LYPD5, UXS1, PLEKHB2, DBT, LPL, XDH, CD59, ATRNL1, PRC1, TMEM191B,
SMOC1, CXADR, ZNF217, SLCO1A2, SUPT20H, ADO, DEXI, MICAL3, SLC7A7, CLMN, GAS7, CSRNP3, SLC7A13, TSR1, HBD, MAP3K13, SEPHS1, B3GLCT, LMOD1, PNPLA1, KLF12, LUC7L2, DCUN1D5, SCN1A, ESR1,
TRIM23, ILDR2, HBEGF, MRC1, PIK3AP1, CCN4, MEF2C, SLAMF6, ITPR2, CYLD, HLA-DRB1, GDAP2, SDE2, FBXL20, CXorf38, C17orf107, MAPT, AMOTL1, DCUN1D1, PCNT, HLA-DRB3, STBD1, STN1, CAMK1G, ZNF268,
CREB1, PFKFB2, GAN, MAN2B2, ARK2C, CD300LG, GRHL1, ZNF75D, RASAL1, NR3C1, ANGEL1, CCDC102B, ANKRD33, NDEL1, UBE2N, ERAS, PHAX, NEDD4, HRH4, MRPS35, CCDC107, CSNK1G1, FZD5, PAQR3, CALCRL,
CCND2, CNOT6L, CLSPN, ZNF704, ELOVL5, AMPH, AGMAT, PRDM2, HEPACAM, HTR7, NETO1, SMAP1, TCF4, ZNF697, SNPH, TRAPPC6B, VAPB, PTPN3, MTMR10, CLDN2, ZMPSTE24, PRDM15, MRPL22, GNA12, TEX261,
TRIM10, FUT8, RBM15B, THSD4, ZBTB33, GOLGA6L9, ID1, ZNF449, CAPSL, MIEF1, MAVS, CR1, EMC1, ARFGEF2, ZDHHC3, USH2A, RPL32, PPP3CA, SLC26A4, CNP, MYF5, SDK1, N4BP1, PPIE, AP3M1,
ZNF398, ATP2B3, TPPP3, MAPK8IP3, COL4A3, SRSF10, MPL, RUNX2, TRPC1, ZBTB38, AAMDC, POU2F1, ADGRE2, TMEM231, CNDP2, USP9X, ATP6V1A, ANKMY2, DMXL1, CCNYL1, PRR14L, TUSC2, CLN5, SLC26A10P, TCAIM,
IKZF2, PACC1, KREMEN1, MRTFB, HHEX, CDK2, SGO1, CNTNAP1, CREB5, GALNT6, TENT5D, MYO15A, COL5A1, HNRNPU, HBB, SSPN, KRT35, SYT4, TFPI, PGM2L1, KCNK10, IL6R, IGSF11, C6orf132, PFDN1,
SLC12A2, TCEAL8, ELOA, TRMT9B, OTULIN, POP4, GIT2, SOX11, ARF6, NUP153, KSR2, PPIF, B3GNT2, PARVA, EIF4E3, SAXO6, PTPN7, PHF13, SZT2, RHOF, TUSC3, CXCL9, TACR2, KIF14, CDH1,
MAP3K21, GAB4, RNF17, SS18L1, ERMP1, BBS12, CSMD3, DEFB132, ANKHD1, ERP44, ZNF609, TNFRSF19, PRLR, MTMR9, PTP4A1, DENND1B, MTMR7, TEX19, SLC25A27, SGMS2, LIMK2, KCTD11, WWC2, KDM3B, ANKRD52,
AHCTF1, STIM1, ITGB1, TMEM37, SDAD1, PRND, PLEKHG2, LRRC59, ACTC1, ARHGEF39, BDP1, TIAL1, PHTF2, C18orf54, DNASE1L1, CXCL1, HSP90AA1, ZFX, LCOR, STX3, CRLS1, TCEANC2, MIB1, ZMYM1, TBX19,
DPF3, LYST, CPSF4, H2AJ, TRIM38, MAB21L3, AOPEP, PDE3B, CDV3, IGFBP4, CNR1, CTNND2, TERF1, HOXC13, IL2RA, ATAT1, PPP6C, RBMS3, FAM110C, MESD, PPP1R15B, UCHL5, PRKX, TPP1, LONRF2,
BLOC1S5, EIF2A, ERC1, COG6, KRAS, DCP1A, ABITRAM, PADI2, OPN5, ATM, HAO2, ERF, DRP2, SIDT2, USP37, TRIL, C8orf44-SGK3, RC3H1, USP30, CCDC102A, COX16, GPR158, BLTP3A, VCL, BAZ2A,
AMMECR1L, HPGD, PHC3, IP6K1, ZNF562, CCL11, MARK1, DNAL1, TSPAN14, CDH12, EPHA7, TRMT1L, NIPAL3, TMED10, RARG, ACAP2, BLTP3B, EIF2AK1, REXO1L1P, SPOP, GOLGA8A, ELAVL4, LRP11, PNKD, ANKFY1,
NF1, HS2ST1, PHF6, ZXDC, RGS5, STK38L, ARHGAP19, RHOG, RABL3, GLDC, ITGA3, HNRNPL, ENG, GATC, GOLGA6C, PDCD2, IKZF4, VPS26A, ADPRH, LHX8, GABRB2, PCDHA9, GAL3ST3, FCGR2B, SDR9C7,
RCBTB2, NDST1, NUP50, CDRT4, CRTC3, TSPAN11, GCM1, TGOLN2, RPA1, TMED7, ATP1B4, ZMIZ1, ORC4, FLCN, TBC1D1, GSTA4, TRIB3, DAP, DCDC1, LPCAT2, TRPS1, ST8SIA2, SEPTIN3, SLAIN2, DCAF17,
FXR1, OAS2, CLCN5, VAMP1, HSD17B6, TIMM8A, SLC38A1, GRAMD4, BDNF, KLHL4, PRKAA2, PRAMEF13, TET3, NEDD4L, MTM1, ARL8B, CDK13, UBE2W, ZNF592, PDE4C, PRMT8, IYD, GOLGA7, NOD2, ESYT3,
CISD3, PCARE, AGTRAP, CDCA7L, SERPINB9, LIN28B, NEK5, SIGLECL1, PPM1L, TOR4A, KIF5B, PGRMC2, MRPS10, FGD4, TAF5L, AARSD1, PTPN22, ABCA1, ACTL7A, RPTN, KHDRBS1, FZD7, TGDS, TAOK1, CDH6,
SH2D1B, INPPL1, YAP1, AK3, DSTYK, CCDC30, SULF1, PPP6R3, B3GNT5, GPR171, ANKRD40, GORASP2, RBAK, CDK6, ASIC1, TBX15, TMEM47, RGL1, SEC14L5, GYPA, VXN, VDR, CEP126, NCAM2, MLLT6,
NRIP3, CHM, GALNS, FSD1L, MITF, SYS1, GAB1, ADAM10, DCLRE1B, TALDO1, GSTT1, TMEM223, ADAMTS18, MKNK1, METTL8, CXCR2, RLIM, ABHD1, SCAI, NR4A3, POLG, DDX52, UTP25, POGLUT3, SLC8A1,
CENPU, C5orf22, CLIC4, SPTBN1, ALKBH1, CMTR1, DCAF5, SLC9A2, ZMAT3, DSG2, HOOK3, ECE2, SLITRK2, ARHGAP29, MARCHF7, ENOX2, CALML4, ARIH1, APOL6, GLDN, LANCL1, LARP1B, SORCS1, ORAI2, PLAC4,
PNRC2, GPR153, TREML2, EMP1, RIMKLB, GPC6, CHML, CBFA2T2, NUGGC, ANKRD34C, FBXO28, ELAVL3, AP3M2, BCL2L2, ADAM11, PLP2, C10orf67, STAMBP, BMP8A, NHSL1, BAIAP2, SLC25A36, WDR72, ING3, KAT6A,
RNASE6, DAAM2, PPP2R1B, ENGASE, GPX7, PRKCA, KCTD10, ATP10D, PCYOX1, NUDT19, HOMER2, HOMEZ, KIAA0040, ZNF208, ZDHHC2, XPOT, SC5D, VAT1L, MGAT4A, P4HA1, DENND4C, USP53, THAP6, POLR3H, CDHR3,
IGF2BP3, ITSN2, ANO6, TSBP1, GNPNAT1, NDUFAF4, MAP3K3, EIF5AL1, PRKD3, NKRF, ARMH3, CALM1, HEY2, ADORA3, CASTOR3P, ANKRD50, SCAMP4, IGF2, LIG4, SPRED2, EIF4B, TRIM25, MMP13, QDPR, NSL1,
UVRAG, ABCC9, KHDRBS2, GCSAM, SLK, PEG3, PDK4, TBL1X, RAB12, NEXMIF, PCTP, TRIM66, B3GALNT2, CELF1, B4GALT1, SLC2A10, ALG9, ITK, AMIGO2, APBA1, NEURL1B, PEX7, PHYKPL, WNK3, SPTB,
PTGFR, DNAH9, ZNF518A, NKX2-8, ZBTB42, SART3, YKT6, HDAC9, CUL5, MSR1, ESYT1, GPX6, SKI, ZNF324, MPRIP, AFF1, PABPC1L2A, ANKRD16, RALGPS2, CTNNA3, NUCKS1, SEC62, NPY1R, BCL2L11, CENPO,
MFAP3, PAK6-AS1, PABPC4L, EIF2S3, ZNF850, SCN3A, AARD, ABHD5, SP1, FOXR2, PSD3, DPP9, GNE, UBE2K, SLC4A7, MIGA1, PRUNE2, ATXN1, FTSJ3, RPL27A, GLIPR2, F11R, SMARCAD1, SUCO, LINC02915,
C9orf57, TRIM58, BMI1, BCAP29, SLC38A2, RASGRP4, ATG12, HEY1, SLC35D4, VWA1, SEC24D, UCK2, TMEM70, ATXN1L, TRERF1, PLAG1, TFDP2, ATP8A1, SFXN1, RAB3GAP2, IGF2R, CPPED1, DHX8, LPIN2, PNPT1,
XPO4, SPECC1L, SLC6A15, LGR4, EFCAB14, RPL23A, PMPCB, MAB21L1, ZNF416, CREB3L2, OTUD3, PLEKHA8, AKAP19, GARRE1, RNPEPL1, SLC35G1, ATP2C1, SIRT3, DAG1, ZNF346, TNNI3K, GATAD2B, FPGT-TNNI3K, IQGAP2, STK26,
STK39, SLC35F5, OSBP, C2orf72, TKFC, REEP3, SEMA3F, DENND11, MAOA, S1PR2, CENPF, PDE4DIP, SEPTIN2, PLXNA4, SMC5, RPP14, LINC03122, USB1, ONECUT2, LINC02872, VWA3A, CTSC, MTMR12, ACADL, RYR3,
EMCN, ARPC4, PLXNA2, SLC24A4, SAMD4A, ANKRD6, PATL2, TNS1, FBXO32, CMBL, KIF1A, RPS24, SLC12A3, NRSN1, CASP10, KIAA1210, CFLAR, TRIM33, PHACTR2, CEP63, RAB2B, PHF21A, MRPS23, MOSPD2, ELL3,
LRP4, ABCA9, FCF1, ZNF347, E2F4, PDP2, DPH3, GREM1, HSPA12A, LEPROTL1, CDC25A, ZNF555, WASL, PAPSS2, SHROOM4, AQP4, COMMD2, MNT, ZBED2, SLC6A20, DIP2A, NANOS2, CD93, MYO6, AKAP7,
TMEM191C, IQCE, TRIM63, CATSPER2, NOS3, PDZD2, RNF187, CST3, IGFBP7, PECAM1, GSK3B, ANXA7, KLHL23, PABPC1L2B, FAM13B, UTY, CDAN1, LRRIQ3, PTPRO, SLIT1, PTHLH, PCDHB7, RBPMS, ACTMAP, WDR33,
PYGO2, NAA25, KCTD20, PPM1E, RFC1, TYSND1, BORCS7, IP6K2, UHMK1, TESMIN, TSPAN7, RSPO2, PLP1, KCTD9, HS6ST3, ATRN, MMP15, CILK1, TRA2B, PLIN4, VPS37B, ELOVL2, IKZF1, ANKRD49, IRS2,
PRR5L, RPS6KA3, GNAI3, HIF1AN, SHE, GNB5, SPAG1, RAPGEF4, UBIAD1, CARD8, LPIN3, NFATC4, PATJ, UBQLN1, SHISA6, SLC36A1, RAPH1, SULT4A1, TMPRSS6, SLC39A3, ARSB, JMY, NTRK2, HNRNPA3, TVP23C-CDRT4,
TMEM192, AAK1, SYCP2, TXNL4B, CENPL, IRF5, CLDN12, HERC2, PPBP, EPRS1, ULK2, ST6GALNAC3, NCOA4, PPM1D, MXRA7, ACP3, KSR1, PDE6A, CDC25B, PMM1, APOLD1, GBA3, TTBK2
